# U-118MG

Organism: Homo sapiens
Source: Enrichr library DepMap WG CRISPR Screens Broad CellLines 2019
Set type: genes whose CRISPR knockout reduces the fitness of a cancer cell line
Resource: https://depmap.org/

Genes (352):
RNF103, TMEM240, MGAT1, FCGR1BP, ZNHIT1, WRAP53, BTAF1, DOCK7, LCE1E, H4C12, TAF4, ADNP, LARP1, MEIOC, TVP23C, H3-3B, CLPS, UBALD1, PXN, ITGB5, ATP1B3, VCPIP1, RHOA, C1QTNF5, ASF1B,
ANKS6, PSMD9, ADAM11, MRPL44, HS6ST1, WASHC2C, STXBP1, PIGX, BRD2, PDGFRA, TAF3, NSUN4, NPM3, FOXL2, ZBTB12, RHEB, DROSHA, PTTG1, TRIM9, KIF18B, VPS52, HNRNPUL2, ABHD17A, SGPP1, CD5,
OVCA2, CS, RFFL, VCL, LCN10, RNF41, TRIM49C, METTL23, FOXC2, USP17L5, MSL1, CEPT1, HBS1L, TMT1A, YME1L1, TMEM64, DPH2, GLRX3, TMEM41B, ELOVL1, H2BC15, HNRNPCL1, FAM229A, DNM1, SLC2A1,
SCRT1, TMED10, TFAP4, SUB1, SPTSSA, SGO2, TRNP1, TREML2, RND1, CERT1, LINC02875, CHLSN, ELAVL1, COG6, ACACA, MAPRE1, GTF3C3, SCNM1, SPAG5, OR4N2, GPHRA, SAMD4A, GPR137, ARPC2, RBM4,
NSD1, MAP2K7, ATMIN, MRM2, CCNL2, SLC25A25, DLG4, PRAMEF12, RAB14, DSTYK, MIDN, GTSE1, WDR83OS, PI4KB, H2BC21, ZACN, MED23, VPS72, ZNF511, ELP4, SNRPA, TUBB4A, FOSL1, EEF1AKMT2, FBXW11,
MYL12B, ZFP91, ATP6V0D1, RNASEH2A, HSPA8, RNF123, H2AC14, BORCS5, ILK, PARN, CERCAM, SUPT20H, CPAMD8, LTB4R2, OR1E2, RPRD2, UBIAD1, PRAMEF5, CIMIP2A, ZFP57, GATAD2A, STK11, TBP, RAB18, CPD,
SMUG1, CDRT15P3, UBE2G2, C3orf38, PIGS, CCDC78, KIF20B, UBE2S, MRPL51, TMEM69, RPL13A, NFIX, GPR137C, CCDC144NL, LCMT1, VPS37C, MBNL1, SMAGP, KCNA10, KIF15, SPRING1, GEMIN2, ENTREP3, ECT2L, EGLN1,
ACSL3, CTAGE1, PTMA, USP17L12, COG7, UBE4B, PPHLN1, EMC6, AAAS, FAAP20, TIPARP, CERS2, E2F3, PTAR1, YWHAZ, LIMS1, SET, WWTR1, CYP4F2, CEP152, ZNF33B, TRIP13, CCZ1B, ARMH3, DPPA2,
ACOT12, JUN, KDSR, EMC2, CTU1, NUP58, C12orf56, KRT25, API5, UBE2Z, UBALD2, NDUFS3, SUDS3, TM7SF2, VPS54, ZNF24, GNB2, H3C4, TADA1, GGNBP2, CDK4, SEPHS1, OR8A1, RBMS1, GDI2,
TMA7, CKS1B, RPP25L, REXO2, ZNF333, KXD1, ASF1A, TRNAU1AP, PPP1CC, SREBF1, HOXC4, PDZK1IP1, RIF1, RC3H1, RBX1, EXOC2, ULBP3, RPUSD3, PABIR1, FAM91A1, ZBTB7A, HCRTR1, GNPNAT1, CREBBP, PTDSS1,
AP1G2, C1orf74, PDS5A, PA2G4, ESPN, UBE2C, RHPN1, TPM4, MINDY2, CYB5B, ATP2C1, PPME1, STT3B, NUFIP1, FBN3, TM9SF2, AP1G1, TIGD1, CHTOP, ASNS, C19orf67, SLX9, MARK2, ATP5MC1, UPF3A,
DDN, MED27, TFPT, LUC7L2, CDC42SE1, PHF23, SCFD2, MAD2L1BP, NIPBL, RFC1, SNRPB2, MCRS1, PRKAR1A, ALX3, CCDC144A, CTBP2, QRICH1, EAF1, IFNLR1, UCN, BRAT1, PRKAR2A, SOCS3, RARRES2, KIF2C,
MTA2, CASC3, SGCE, TTC14, SPDYE1, EFR3A, NFATC2IP, GPR179, C1QTNF1, PGPEP1, BTF3, UCHL5, KPNA6, THUMPD1, NEMF, SLBP, ARHGEF7, STN1, RBM27, PRPF39, BLTP2, GABARAP, DLG5, DPH1, PFDN4,
EP300, FOXK1, HSP90AB1, SMARCA5, ELMO2, LARP4, INTS12, PDK2, DAXX, PITRM1, WBP1L, MED24, FURIN, DDI2, ITGAV, GABPB1, TTF1, GPAT2, C19orf25, COX19, YJEFN3, PRAMEF17, TEX29, GAB1, EPC1,
H2BC18, WDR54
